Gene set: hamartoma
Species: Homo sapiens
Database: Harmonizome dataset HPO Gene-Disease Associations
Description: A disordered proliferation of mature tissues that is native to the site of origin - eg, exostoses, nevi and soft tissue hamartomas. Although most hamartomas are benign, some histologic subtypes - eg, neuromuscular hamartoma, may proliferate aggressively such as mesenchymal cystic hamartoma, Sclerosing epithelial hamartoma, Sclerosing metanephric hamartoma. (Human Phenotype Ontology, HP_0010566)
Link: http://compbio.charite.de/hpoweb/showterm?id=HP:0010566
Set type: phenotype
Association: gene-phenotype associations by mapping disease genes to disease phenotypes
Measurement: association by data aggregation

Genes (36):
- PTEN (phosphatase and tensin homolog)
- CDC73 (cell division cycle 73)
- FGFR3 (fibroblast growth factor receptor 3)
- PTH1R (parathyroid hormone 1 receptor)
- KRT10 (keratin 10)
- SOX2 (SRY-box transcription factor 2)
- TFAP2A (transcription factor AP-2 alpha)
- DIS3L2 (DIS3 like 3'-5' exoribonuclease 2)
- TSC1 (TSC complex subunit 1)
- PTCH2 (patched 2)
- SMAD4 (SMAD family member 4)
- SDHD (succinate dehydrogenase complex subunit D)
- PTCH1 (patched 1)
- PIK3CA (phosphatidylinositol-4,5-bisphosphate 3-kinase catalytic subunit alpha)
- KRT1 (keratin 1)
- CCBE1 (collagen and calcium binding EGF domains 1)
- CDKN1B (cyclin dependent kinase inhibitor 1B)
- BRAF (B-Raf proto-oncogene, serine/threonine kinase)
- NF1 (neurofibromin 1)
- IDH2 (isocitrate dehydrogenase (NADP(+)) 2)
- NRAS (NRAS proto-oncogene, GTPase)
- AKT1 (AKT serine/threonine kinase 1)
- APC (APC regulator of Wnt signaling pathway)
- GLI3 (GLI family zinc finger 3)
- STK11 (serine/threonine kinase 11)
- SDHC (succinate dehydrogenase complex subunit C)
- SOX18 (SRY-box transcription factor 18)
- FAT4 (FAT atypical cadherin 4)
- COL18A1 (collagen type XVIII alpha 1 chain)
- IDH1 (isocitrate dehydrogenase (NADP(+)) 1)
- NF2 (NF2, moesin-ezrin-radixin like (MERLIN) tumor suppressor)
- TSC2 (TSC complex subunit 2)
- KLLN (killin, p53 regulated DNA replication inhibitor)
- SDHB (succinate dehydrogenase complex iron sulfur subunit B)
- SUFU (SUFU negative regulator of hedgehog signaling)
- OFD1 (OFD1 centriole and centriolar satellite protein)
